Organism: Rattus norvegicus
Source: miEAA, GO Annotations indirect mature

microRNAs (1):
rno-miR-29b-3p

microRNA set: integrin biosynthetic process (GO:0045112)
